# neutrophil activation involved in immune response

Organism: Gallus gallus
Source: Gene Ontology annotations
Aspect: biological process
Evidence codes: IBA biological aspect of ancestor; IEA electronic annotation; ISS sequence or structural similarity

The change in morphology and behavior of a neutrophil resulting from exposure to a cytokine, chemokine, cellular ligand, or soluble factor, leading to the initiation or perpetuation of an immune response.

Genes annotated directly (3):
- DNASE1 (deoxyribonuclease 1): involved in, ISS PMID:29191910
- DNASE1L3 (deoxyribonuclease 1 like 3): involved in, IEA
- SYK (spleen associated tyrosine kinase): involved in, ISS; IBA

Further genes annotated to more specific terms (1):
VAMP7

Identifier: GO:0002283
Parent terms: is a myeloid cell activation involved in immune response; is a neutrophil activation
Child terms with annotated genes: neutrophil degranulation (1)
